# phosphogluconate dehydrogenase (decarboxylating) activity

Organism: Candidozyma auris
Source: Gene Ontology annotations
Aspect: molecular function
Evidence codes: IEA electronic annotation

Catalysis of the reaction: 6-phospho-D-gluconate + NADP+ = D-ribulose 5-phosphate + CO2 + NADPH + H+.

Genes annotated directly (2):
- CJI97_001894: enables, IEA
- CJI97_004648: enables, IEA

Identifier: GO:0004616
Parent terms: is a oxidoreductase activity, acting on the CH-OH group of donors, NAD or NADP as acceptor
